hypomyelinating leukodystrophy 15
Homo sapiens, Alliance of Genome Resources disease annotations

A hypomyelinating leukodystrophy characterized by onset of motor and cognitive impairment of variable severity in the first or second decade of life that has material basis in homozygous or compound heterozygous mutation in the EPRS1 gene on chromosome 1q41.

Identifier: DOID:0070398
Synonyms: EPRS1-RELATED CONDITION; HLD15
Parent terms: is a autosomal recessive disease; is a hypomyelinating leukodystrophy
Evidence codes: IAGP association of genotype and phenotype

Associated genes (1):
- EPRS1 (glutamyl-prolyl-tRNA synthetase 1): implicated, IAGP
